Organism: Homo sapiens
Source: Harmonizome dataset Pathway Commons Protein-Protein Interactions
Set type: interacting protein
Association: protein-protein associations from low-throughput or high-throughput protein-protein interaction data
Measurement: association by data aggregation

Genes (524):
ATP5F1A, NEK9, FLCN, POF1B, IPO5, RPS3, DHX9, RPL6, SLC25A3, GART, PRMT5, PRPF38B, PABPN1, RPN1, LSM2, PPP2CA, LMNA, PRKCI, ONECUT1, SF3B3, MATR3, TBC1D25, NEDD4, G3BP1, PRKAR1A,
RCN2, JUP, KRT14, RPS14, RB1CC1, CANX, HNRNPH1, EZR, RPL11, MDH2, RNASEH1, KXD1, CYP4Z2P, ULK2, PRPH, SPTBN1, PSMB2, PKP1, MCM3, PLS3, SFPQ, RPL3, NXF1, TBC1D17, LLGL1,
PLOD3, CUL3, CSNK2B, PHB1, PRPF19, GYS1, PIK3CG, ULK1, CPSF6, OPTN, RPL21, SEC24A, KRT5, YTHDC2, PGK1, DDX1, COPS7A, ATP5PO, ATG10, GAPDH, HSPD1, RPS16, YWHAZ, MYBBP1A, AIFM1,
ARID1B, DHX15, SEC23A, VTN, PFN1, IGF2BP3, SNRPE, PRDX4, TBC1D16, EEF1G, TAGLN2, TIAL1, KRT2, HSPA1L, KRT9, ILF3, SNRNP200, DLAT, FLNB, HACD3, ALB, HSPA8, TUBB, SAFB2, NAP1L1,
PTBP1, SUPT16H, HNRNPA2B1, TUBA1C, MAP1LC3A, PAGR1, KRT75, MTHFD1, RABGAP1, TF, DSG1, TUBB4B, FUS, LGALS3BP, PGAM2, ATG16L1, DHX30, RPL13, HSPA1B, ATG4B, CDK4, HSPA7, ATG7, CALCOCO2, ANXA1,
HNRNPUL1, GSTP1, FAM91A1, DDX5, EXOSC9, HSPE1, RUVBL2, NUP214, SYNE2, PRRC2C, EIF4A1, RCC2, DSC2, DDOST, CAT, PRDX3, RBBP4, PDCD6IP, RCBTB1, SLC25A5, PFN2, VDR, CALR, HNRNPDL, TNRC6B,
RPL30, CTSD, ANKFY1, RPL13A, SF3A1, ATP5F1C, SNRPD3, CNN3, UBA5, DDX3X, AHNAK, LDHA, EWSR1, PPP2R2B, RPLP2, HSP90AB1, AHCY, SRSF1, RASSF5, RPS19, ANXA2, DNAAF4, STK4, GABARAP, RPS9,
RAB33B, RAB39A, RPS2, ALYREF, ILF2, AGO1, NUDT1, IGF2BP1, RPS4X, HSPB1, RBM14, ANXA7, RPL31, SNRPD1, HSP90B1, PPIA, DNAJB1, HNRNPK, HNRNPR, RPL36, RPL22, SAMHD1, RPS8, PKM, PSMB1,
ACTN1, CBR3, MOV10, S100A11, DCD, KBTBD7, NIPSNAP1, PRDX1, BRIX1, CCT3, HNRNPL, PAICS, KRT13, NUP88, SIRT1, RPLP1, PRKDC, TIA1, S100A16, CCT2, TUBA4A, MCM5, RDX, ACOX1, ANXA4,
RANBP6, DDX21, ALDH9A1, TCP1, H2BC13, RPLP0, XRCC6, YWHAE, WDR77, SRPK1, AMPD1, HNRNPU, SQSTM1, ATG3, NPM1, RPS18, EIF5A, TBC1D2, RPL10L, AGL, GTF2I, MYL6, H4C6, SRSF3, SDHB,
HNRNPD, KRT82, TECPR2, TRIM21, ACADM, NBR1, CCT8, UBC, ATG2A, ERCC4, TXN, TBC1D2B, RPS20, KRT6C, DAZAP1, CAPZB, FYCO1, PRMT1, GRWD1, RABGAP1L, HSP90AA2P, ACTBL2, TBC1D10B, H1-2, KRT77,
YAE1, PABPC4, CSRP2, WBP2, ELAVL1, GYG1, SNRPD2, ENO2, KRT6B, STBD1, PRPF39, KHSRP, RPL19, CLINT1, KYAT3, NIF3L1, GABARAPL2, PSMC3, EEF1A2, EPDR1, GPC6, U2AF2, HNRNPAB, HSPA4, SRSF7,
LGMN, TMEM160, KRT4, PRDX6, KRT17, CAD, PCBD1, BUB3, SRP14, TBC1D5, KRT76, GSN, H1-10, DDB1, SNRPG, KARS1, SSR4, EIF5A2, H2BC21, CDC5L, NUP210, SNRPC, PHGDH, MAP1LC3C, NIPSNAP2,
NSMAF, CSTB, ALDH2, RBBP6, RBM39, TFG, EEF2, SYNCRIP, TGM1, KRT10, FTSJ3, SERBP1, SLX4, NUCLEOLIN, CLIC1, HSD17B4, KRT1, BNIP3L, HSPA6, NUP42, LETM2, PWP1, RPL27, PCBP2, CALML5,
TAF15, VDAC2, IGHM, ENO1, FASN, SFN, PDIA6, SNRPB, RPL5, TBC1D1, COXFA4, ALDH3A2, PABPC1, RPL14, EEF1A1, HNRNPH2, RO60, YLPM1, DNAJC10, HNRNPA1, RAB1A, SDHA, PDIA3, RPL23A, FBXW4,
RPS23, SNCA, RPL10A, ATG13, TIMM50, SRSF5, CLTC, DOK1, TRAP1, KRT3, S100A8, CRKL, KRT6A, STK3, HADHA, SERPINB3, RPL7A, SSB, RAB7A, RPL4, APOBEC3B, CCT4, RPL24, ECH1, CUL1,
PCBP1, WDR45B, RPS5, RPS6, TBC1D9B, EPPK1, HADHB, PSMA6, LYAR, PPP2R1A, TOP1, DSP, YWHAB, ATG5, FLNA, TEX10, CIRBP, GFAP, RNF20, FNBP1, DVL2, ALDOC, RPS13, MIF, SEC24C,
AGO2, HNRNPF, ANK2, SERPINB2, HSPH1, RPL15, RBMXL2, CLTCL1, RAB15, TBC1D15, TENM3, HSPA5, RPS17, TRA2A, C1QBP, SERPINB13, TBC1D9, KEAP1, EFTUD2, CTPS1, SNRNP70, HSPA9, HSP90AA1, ATP5MG, F7,
PLOD1, RBM34, PRDX2, HPRT1, QPCT, HNRNPM, NCOA7, SLX4IP, CFL1, PLEC, UBA52, SSBP1, HNRNPA3, RNF123, NACA, C18orf32, KBTBD6, DUT, VIM, RASSF1, RPS10, DLD, MAPK15, HSD17B10, POLR2A,
TBC1D7, RPTN, U2SURP, TUBB1, CTSA, IGHG2, TBC1D10A, ACTA2, SEC24B, PIP, IMPDH2, NUDT21, PSMB5, TMED10, CYP2C8, KRT24, ATP5F1B, HNRNPC, S100A9, SRRT, CARM1, RPL18, SRPK2, LGALS7B, RPS24,
RPL8, SPTAN1, BCKDHA, NME1, MYH9, ARF1, RPL12, KRT16, RSL1D1, SERPINB4, HNRNPH3, FNIP1, OPRK1, EEF1B2, RTCB, H2AC4, XRN2, ACTB, FLG2, DGAT2L7P, DDX17, WDR11, RPS7, IGKV1-5

Gene set: GABARAPL1
GABA(A) receptor-associated protein like 1.  (NCBI Entrez Gene Database, 23710)
Link: http://www.ncbi.nlm.nih.gov/gene/23710
